ST033225
Homo sapiens, DSigDB

Evidence: ChEMBL activity

Targets (1):
- ELANE (elastase, neutrophil expressed)
